Gene list: Sex Differentiation Disorders
Species: Homo sapiens
Database: Enrichr library DisGeNET
Set type: genes associated with a disease
Resource: https://www.disgenet.org

Genes (10):
- AKR1C1 (aldo-keto reductase family 1 member C1)
- AKR1C2 (aldo-keto reductase family 1 member C2)
- AKR1C3 (aldo-keto reductase family 1 member C3)
- AR (androgen receptor)
- BMPER (BMP binding endothelial regulator)
- HSD17B3 (hydroxysteroid 17-beta dehydrogenase 3)
- LHCGR (luteinizing hormone/choriogonadotropin receptor)
- NR5A1 (nuclear receptor subfamily 5 group A member 1)
- SOX9 (SRY-box transcription factor 9)
- SRY (sex determining region Y)
